Gene list: U5 snRNP (GO:0005682)
Species: Caenorhabditis elegans
Database: WormEnrichr library GO Cellular Component AutoRIF Predicted zscore
Set type: genes predicted for the term from their co-expression with genes already linked to it

Genes (200):
acin-1 act-2 alg-2 ama-1 ani-1 arid-1 atg-9 athp-1 athp-2 atm-1 attf-2 attf-3 bltp-2 C25A1.15 C33A12.3 C50F2.2 cacn-1 cbp-1 ccar-1 ccep-97 ccr-4 cdc-5L ced-9 cfim-2 citk-1
citk-2 cmtr-1 cnk-1 coh-1 ctf-4 cup-14 cyb-1 cyk-4 D1046.16 dcap-2 ddx-17 dock-11 dpy-28 dsh-2 efl-1 emb-5 ergo-1 eri-5 F13B12.1 F27D9.4 F33E11.3 F59E12.9 fcd-2 gei-6 gip-1
glel-1 gsox-1 H05C05.1 hat-1 hcf-1 hcp-1 hcp-6 hda-1 hel-1 hex-3 his-31 his-32 hrpf-2 hrpr-1 hrpu-1 hsr-9 icp-1 ifet-1 imb-2 ing-3 isw-1 jmjd-2 K02E7.7 K09E9.3 K09F5.4
kin-4 kle-2 knl-1 lem-2 lem-4 let-418 let-711 let-765 lex-1 lin-15B lin-36 lin-38 lin-5 lin-65 magu-1 mcd-1 mcm-10 mcm-2 mcm-3 mcm-4 mcm-5 mcm-7 mes-4 mlh-1 mtm-3
nasp-2 npp-10 npp-21 npp-3 npp-5 npp-7 npp-8 nrd-1 orc-3 panl-2 par-4 pbrm-1 pcmd-1 pcn-1 pfs-2 phf-10 pig-1 plk-1 pola-1 pole-1 pop-1 ppm-1.D ppm-1.G pqe-1 pqn-59
pqn-87 prp-8 R04E5.9 R09D1.12 rcor-1 rga-4 rha-1 rif-1.1 rsr-2 sas-1 sas-6 sdc-1 set-16 set-26 sftb-1 sinh-1 smc-3 smc-4 smk-1 smrd-1 snrp-200 sop-3 spat-3 spr-5 spt-16
spt-5 src-1 ssl-1 sumv-1 sup-17 swsn-4 swsn-7 swsn-9 syf-3 T19H12.2 taf-3 tam-1 tba-1 tba-2 tbb-1 tdp-1 tim-1 tlk-1 top-2 tres-1 tsct-2 uba-2 ubq-1 ubr-5 ulp-2
unc-40 unc-71 ung-1 vab-1 W02B3.3 W04A8.6 W04H10.5 WBGene00013099 wve-1 xpo-1 Y14H12B.2 Y48G1C.8 Y48G9A.12 Y50D7A.8 Y59A8B.24 Y69A2AR.1 Y73B3A.1 Y73B3A.20 Y75B8A.8 Y77E11A.7 Y79H2A.3 Y92H12BR.3 Y92H12BR.7 zen-4 zfr-1
